GTPBP10 (Homo sapiens): relations recorded in curated interaction databases

GTPBP10 interacts with AARS2 (BioGRID) [PMID 34079125]; ABT1 (BioGRID) [PMID 33961781]; ACAD9 (BioGRID) [PMID 32877691]; ADARB1 (BioGRID) [PMID 33961781]; AMACR (BioGRID) [PMID 33961781]; APOBEC3C (BioGRID) [PMID 33961781]; ATAD3A (IntAct) [PMID 22453275]; ATAD3B (IntAct) [PMID 22453275]; ATP5MGL (BioGRID) [PMID 33961781]; AUH (BioGRID) [PMID 32877691]; BPNT1 (IntAct/BioGRID) [PMID 28514442, 33961781]; C1QBP (BioGRID) [PMID 32877691]; CAND1 (IntAct/BioGRID) [PMID 21145461]; CDH23 (BioGRID) [PMID 33961781]; CFTR (IntAct) [PMID 36012204]; CHCHD1 (BioGRID) [PMID 32877691]; CLPB (IntAct/BioGRID) [PMID 28514442, 33961781]; CLPP (BioGRID) [PMID 31056398, 32628020]; COX8A (BioGRID) [PMID 34079125]; CS (BioGRID) [PMID 32877691, 34079125]; DCUN1D5 (BioGRID) [PMID 35831314]; DDRGK1 (BioGRID) [PMID 32807901]; DDX21 (BioGRID) [PMID 33961781]; DHX40 (BioGRID) [PMID 35831314]; DHX9 (BioGRID) [PMID 35831314].
GTPBP10 interacts with EFTUD2 (BioGRID) [PMID 28515276]; ESR1 (IntAct/BioGRID) [PMID 31527615]; EXD2 (BioGRID) [PMID 32877691]; EXOC3 (BioGRID) [PMID 35831314]; FAHD1 (BioGRID) [PMID 33961781]; FAM120A (BioGRID) [PMID 33961781]; FBXO32 (BioGRID) [PMID 33462405]; FGF3 (IntAct/BioGRID) [PMID 28514442, 33961781]; FHIP2B (IntAct) [PMID 34882091]; FZR1 (BioGRID) [PMID 33306668]; GATD3 (BioGRID) [PMID 32877691]; GFM1 (BioGRID) [PMID 32877691]; GFM2 (BioGRID) [PMID 32877691]; GOLGA2 (IntAct/BioGRID) [PMID 25416956]; GRSF1 (BioGRID) [PMID 29395067, 32877691]; H2BC21 (IntAct/BioGRID) [PMID 30021884]; HABP4 (BioGRID) [PMID 28695742]; HDLBP (BioGRID) [PMID 36244648]; IFI16 (BioGRID) [PMID 31665637]; ILF3 (BioGRID) [PMID 33961781]; IMMP2L (IntAct/BioGRID) [PMID 31617661]; IRF2 (IntAct/BioGRID) [PMID 30833792]; LGALS9 (BioGRID) [PMID 31995728]; LRPPRC (BioGRID) [PMID 32877691]; MAGEB10 (IntAct/BioGRID) [PMID 28514442, 33961781].
GTPBP10 interacts with MAGEB2 (BioGRID) [PMID 33961781]; MALSU1 (BioGRID) [PMID 33961781]; MDH2 (BioGRID) [PMID 32877691]; MECP2 (IntAct/BioGRID) [PMID 28514442, 33961781]; METTL15 (BioGRID) [PMID 32877691]; METTL17 (BioGRID) [PMID 32877691]; MGST3 (IntAct) [PMID 29568061]; MRM1 (BioGRID) [PMID 29568061]; MRPL11 (BioGRID) [PMID 32877691]; MRPL13 (BioGRID) [PMID 33961781]; MRPL18 (BioGRID) [PMID 33961781]; MRPL2 (BioGRID) [PMID 33961781]; MRPL30 (BioGRID) [PMID 33961781]; MRPL50 (IntAct/BioGRID) [PMID 28514442, 33961781]; MRPL58 (IntAct/BioGRID) [PMID 20186120, 32877691]; MRPS12 (BioGRID) [PMID 32877691]; MRPS26 (BioGRID) [PMID 32877691]; MRPS30 (IntAct/BioGRID) [PMID 26186194, 28514442, 33961781]; MRRF (BioGRID) [PMID 32877691]; MSI1 (BioGRID) [PMID 33961781]; MTERF3 (BioGRID) [PMID 32877691]; MTG1 (BioGRID) [PMID 32877691]; MTG2 (BioGRID) [PMID 32877691]; MTIF2 (BioGRID) [PMID 32877691]; MTIF3 (BioGRID) [PMID 32877691].
GTPBP10 interacts with MTRES1 (BioGRID) [PMID 32877691]; MTRF1 (BioGRID) [PMID 32877691]; MTRF1L (BioGRID) [PMID 32877691]; MTRFR (BioGRID) [PMID 32877691]; MTUS2 (IntAct/BioGRID) [PMID 21516116, 25416956, 31515488]; MYC (BioGRID) [PMID 35013218]; MYCN (BioGRID) [PMID 35013218]; NECAB2 (BioGRID/HPRD) [PMID 16189514]; NEIL1 (BioGRID) [PMID 33961781]; NOP2 (BioGRID) [PMID 33961781]; PCBP4 (IntAct/BioGRID) [PMID 26186194, 28514442]; PDHA1 (BioGRID) [PMID 34079125]; PFDN5 (BioGRID) [PMID 33961781]; PLEKHA4 (BioGRID) [PMID 31091453]; PLEKHO1 (IntAct/BioGRID) [PMID 28514442, 33961781]; PMPCA (BioGRID) [PMID 32877691]; PMPCB (BioGRID) [PMID 32877691]; PNMA1 (IntAct/BioGRID) [PMID 25416956]; PRKRA (BioGRID) [PMID 33961781]; PTCD1 (BioGRID) [PMID 33961781]; PTPN2 (BioGRID) [PMID 27432908]; PURG (BioGRID) [PMID 33961781]; RAF1 (BioGRID) [PMID 36244648]; RCC1L (BioGRID) [PMID 27667664]; RHOG (BioGRID) [PMID 31871319].
GTPBP10 interacts with RPL10 (IntAct/BioGRID) [PMID 26496610]; RPL10A (BioGRID) [PMID 33961781]; RPL13 (BioGRID) [PMID 33961781]; RPL13A (BioGRID) [PMID 33961781]; RPL26L1 (BioGRID) [PMID 33961781]; RPL28 (BioGRID) [PMID 33961781]; RPL3 (BioGRID) [PMID 33961781]; RPL36 (BioGRID) [PMID 33961781]; RPL4 (BioGRID) [PMID 33961781]; RPL7A (BioGRID) [PMID 33961781]; RPL7L1 (BioGRID) [PMID 33961781]; RPLP0 (BioGRID) [PMID 33961781]; RPUSD4 (BioGRID) [PMID 32877691]; SERBP1 (BioGRID) [PMID 28695742, 33961781]; SMAD4 (BioGRID) [PMID 31932471]; SNRNP70 (BioGRID) [PMID 29802200]; SRSF5 (BioGRID) [PMID 33961781]; SSBP1 (BioGRID) [PMID 32877691]; SUCLA2 (IntAct/BioGRID) [PMID 28514442, 33961781]; SURF6 (BioGRID) [PMID 33961781]; TACO1 (BioGRID) [PMID 32877691]; TBRG4 (BioGRID) [PMID 32877691]; THEM5 (BioGRID) [PMID 33961781]; TRAP1 (BioGRID) [PMID 34079125]; TRIM67 (BioGRID) [PMID 36215168].
GTPBP10 interacts with TRMT61B (IntAct/BioGRID) [PMID 29568061]; TRUB2 (BioGRID) [PMID 32877691]; TSFM (BioGRID) [PMID 32877691]; TUFM (BioGRID) [PMID 32877691]; UFL1 (BioGRID) [PMID 32807901]; VWA8 (BioGRID) [PMID 32877691]; YARS2 (BioGRID) [PMID 33961781]; ZC3H10 (BioGRID) [PMID 33961781]; ZNF467 (BioGRID) [PMID 33961781]; ZNF668 (BioGRID) [PMID 33961781]; ZRANB1 (BioGRID) [PMID 35944360].